Organism: Rattus norvegicus
Source: Gene Ontology annotations
Aspect: cellular component
Evidence codes: ISO sequence orthology

Genes annotated directly: part of, ISO (4):
- Khdc3
- Tle6
- Nlrp5 (NLR family, pyrin domain containing 5)
- Ooep (oocyte expressed protein)

GO term: subcortical maternal complex
Comprised of at least NLRP5, OOEP, TLE6, and KHDC3/KHDC3L with evidence of additional SCMC-associated proteins that interact with one or multiple members of the core complex.
Identifier: GO:0106333
Parent terms: is a protein-containing complex
